Organism: Mus musculus
Source: PathWhiz, Enrichment Map gene sets
Note: members projected from human orthologs

Genes (18):
Mpc1, Gpi1, Hk1, Eno1b, Bpgm, Pgam1, Galm, Slc25a18, Mdh2, Pank4, Cad, Tpi1, Pck2, Fbp2, Aldob, Gapdhs, Slc2a13, G6pc3

Pathway: Phosphoenolpyruvate Carboxykinase Deficiency 1 (PEPCK1)
Identifier: PW121880
